Organism: Homo sapiens
Source: Harmonizome dataset COSMIC Cell Line Gene CNV Profiles
Set type: cell line
Association: gene-cell line associations by copy number variation of gene across cell lines
Measurement: copy number variation by microarray

High copy number (47):
- SHKBP1 (SH3KBP1 binding protein 1)
- LTBP4 (latent transforming growth factor beta binding protein 4)
- RHPN2 (rhophilin Rho GTPase binding protein 2)
- FAAP24 (FA core complex associated protein 24)
- SPTBN4 (spectrin beta, non-erythrocytic 4)
- CEP89 (centrosomal protein 89)
- LOC400684
- BLVRB (biliverdin reductase B)
- PDCD5 (programmed cell death 5)
- DPY19L3 (dpy-19 like C-mannosyltransferase 3)
- SLC7A9 (solute carrier family 7 member 9)
- TDRD12 (tudor domain containing 12)
- ZNF507 (zinc finger protein 507)
- RGS9BP (regulator of G protein signaling 9 binding protein)
- ANKRD27 (ankyrin repeat domain 27)
- PRX (periaxin)
- SERTAD1 (SERTA domain containing 1)
- C19orf47 (chromosome 19 open reading frame 47)
- NUDT19 (nudix hydrolase 19)
- HIPK4 (homeodomain interacting protein kinase 4)
- MIR641 (microRNA 641)
- PLD3 (phospholipase D family member 3)
- SERTAD3 (SERTA domain containing 3)
- CCNP (cyclin P)
- AKT2 (AKT serine/threonine kinase 2)
- MAP3K10 (mitogen-activated protein kinase kinase kinase 10)
- TTC9B (tetratricopeptide repeat domain 9B)
- ZNF780B (zinc finger protein 780B)
- ZNF780A (zinc finger protein 780A)
- LINC03103 (long independently transcribed non-coding RNA 3103)
- TSHZ3 (teashirt zinc finger homeobox 3)
- LEUTX (leucine twenty homeobox)
- DYRK1B (dual specificity tyrosine phosphorylation regulated kinase 1B)
- FBL (fibrillarin rRNA 2'-O-methyltransferase)
- ZNF546 (zinc finger protein 546)
- FCGBP (Fc gamma binding protein)
- PSMC4 (proteasome 26S subunit, ATPase 4)
- LGALS14 (galectin 14)
- LGALS16 (galectin 16)
- LOC100129935 (galectin 14 pseudogene)
- LGALS17A (galectin 14 pseudogene)
- CLC (Charcot-Leyden crystal galectin)
- ZNF536 (zinc finger protein 536)
- C19orf12 (chromosome 19 open reading frame 12)
- URI1 (URI1 prefoldin like chaperone)
- CCNE1 (cyclin E1)
- CFAP47 (cilia and flagella associated protein 47)

Low copy number (82):
- ITGAE (integrin subunit alpha E)
- NCBP3 (nuclear cap binding subunit 3)
- TLR3 (toll like receptor 3)
- FRG1 (FSHD region gene 1)
- FAM149A (family with sequence similarity 149 member A)
- KLKB1 (kallikrein B1)
- CYP4V2 (cytochrome P450 family 4 subfamily V member 2)
- SORBS2 (sorbin and SH3 domain containing 2)
- FLJ38576 (uncharacterized LOC651430)
- DUX4L4 (double homeobox 4 like 4 (pseudogene))
- DUX4L5 (double homeobox 4 like 5 (pseudogene))
- DUX4L6 (double homeobox 4 like 6 (pseudogene))
- F11 (coagulation factor XI)
- TRIML2 (tripartite motif family like 2)
- TRIML1 (tripartite motif family like 1)
- LOC339975 (uncharacterized LOC339975)
- ZFP42 (ZFP42 zinc finger protein)
- MTNR1A (melatonin receptor 1A)
- ANKRD11 (ankyrin repeat domain 11)
- FAT1 (FAT atypical cadherin 1)
- KLF8 (KLF transcription factor 8)
- DUX4 (double homeobox 4)
- AP1S2 (adaptor related protein complex 1 subunit sigma 2)
- HCCS (holocytochrome c synthase)
- GLRA2 (glycine receptor alpha 2)
- FANCB (FA complementation group B)
- MOSPD2 (motile sperm domain containing 2)
- GK (glycerol kinase)
- MAP7D2 (MAP7 domain containing 2)
- RPS6KA3 (ribosomal protein S6 kinase A3)
- SCARNA9L (small Cajal body-specific RNA 9 like)
- EIF1AX (eukaryotic translation initiation factor 1A X-linked)
- AMELX (amelogenin X-linked)
- DCAF8L2 (DDB1 and CUL4 associated factor 8 like 2)
- LOC729609 (uncharacterized LOC729609)
- DCAF8L1 (DDB1 and CUL4 associated factor 8 like 1)
- IL1RAPL1 (interleukin 1 receptor accessory protein like 1)
- TAB3 (TGF-beta activated kinase 1 (MAP3K7) binding protein 3)
- ARHGAP6 (Rho GTPase activating protein 6)
- TASL (TLR adaptor interacting with endolysosomal SLC15A4)
- MIR23C (microRNA 23c)
- SPIN2B (spindlin family member 2B)
- SPIN2A (spindlin family member 2A)
- XAGE1B (X antigen family member 1B)
- XAGE2 (X antigen family member 2)
- TSR2 (TSR2 ribosome maturation factor)
- FGD1 (FYVE, RhoGEF and PH domain containing 1)
- RS1 (retinoschisin 1)
- PPEF1 (protein phosphatase with EF-hand domain 1)
- MAGEB10 (MAGE family member B10)
- VENTXP1 (VENT homeobox pseudogene 1)
- MAGEB18 (MAGE family member B18)
- SH3KBP1 (SH3 domain containing kinase binding protein 1)
- BCLAF3 (BCLAF1 and THRAP3 family member 3)
- SPIN3 (spindlin family member 3)
- GPR34 (G protein-coupled receptor 34)
- VCX3A (variable charge X-linked 3A)
- GPR82 (G protein-coupled receptor 82)
- CDKL5 (cyclin dependent kinase like 5)
- SHROOM4 (shroom family member 4)
- KLHL34 (kelch like family member 34)
- SNORA11D (small nucleolar RNA, H/ACA box 11D)
- MAGED4 (MAGE family member D4)
- PCYT1B (phosphate cytidylyltransferase 1B, choline)
- SCARNA23 (small Cajal body-specific RNA 23)
- POLA1 (DNA polymerase alpha 1, catalytic subunit)
- FTHL18P (ferritin heavy chain like 18, pseudogene)
- CNKSR2 (connector enhancer of kinase suppressor of Ras 2)
- VCX2 (variable charge X-linked 2)
- PHF8 (PHD finger protein 8)
- MIR651 (microRNA 651)
- WNK3 (WNK lysine deficient protein kinase 3)
- FAM120C (family with sequence similarity 120 member C)
- CASK (calcium/calmodulin dependent serine protein kinase)
- FAM47C (family with sequence similarity 47 member C)
- DUSP21 (dual specificity phosphatase 21)
- DIPK2B (divergent protein kinase domain 2B)
- MID1 (midline 1)
- KDM6A (lysine demethylase 6A)
- DMD (dystrophin)
- STS (steroid sulfatase)
- ALG1L2 (ALG1 chitobiosyldiphosphodolichol beta-mannosyltransferase like 2)

Gene set: HCC1599
disease: primary ductal carcinoma (Cell Line Ontology, CLO_0003641)
